Set: NCIH1648
Species: Homo sapiens
Database: Harmonizome dataset CCLE Cell Line Gene Expression Profiles
Description: disease: adenocarcinoma (lung primary) (Cell Line Ontology, CLO_0008006)
Set type: cell line
Association: gene-cell line associations by differential expression of gene across cell lines
Measurement: gene expression by microarray

High expression (175):
MAP3K4, IGSF11-AS1, PLXNA1, PALB2, FRMD6-AS1, MMP7, NEURL3, SCGB1A1, CPTP, MMP9, KRTAP4-6, PCDH1, COXFA4L3, CCNC, OR8D2, TAS2R39, TNRC6A, CHMP4B, CCDC17, FBXL4, CCDC24, TTI1, ABCG4, KLF10, PTPRK,
SNHG11, UBD, RNF31, RBBP6, GNAS-AS1, HRH4, LSG1, FRK, DVL1, PAPLN, C1QTNF9, MMP13, SSMEM1, PP2D1, IFNL2, WFDC10B, G6PC1, B4GALT7, RND1, NPM1, ARTN, PLCXD2, CSTB, ST7-AS1, NUDT16L2P,
ITCH, FNDC7, CDK5RAP1, DTHD1, SRC, SCGB3A2, WDR5B, NMRAL2P, PCDH11Y, SDSL, IFT25, LOC100506718, NDUFAB1, NCOA7, TSLIG2, ST7, CRTAM, HSPBAP1, TTC9, SCNN1G, RAB11FIP1, ZMYM1, SLC20A2, ZNF750, CXCL3,
MGC27382, LYNX1, NDRG2, SLC2A12, ERO1A, APOBEC3B, RWDD1, MYEOV, CXCL1, CXCL10, SPRR2C, PLEKHG6, IL5, TMEM41A, DMRTA2, TCP1, TIPARP-AS1, HDAC3, ABCC5, MOB3C, LCMT1, OR1F1, GABARAPL3, MST1L, LOC100506731,
DYNC2I1, EPN3, MGAT4B, BCL2L2, IL36G, MUC20, FBXO32, SPINK5, FER1L4, NEMF, RNF19B, FGD6, CXCL13, CCNQ, LOC100129620, ARHGEF37, NCCRP1, LOC283887, LOC554206, ZNF707, CX3CL1, PNN, CREG2, RASSF9, TRAF4,
MET, TMPRSS4, MYH16, MAP4K5, DELE1, CCL28, NLRP2, GABRP, REM2, C1orf159, CHD4, CLDN18, POLR2H, TLR6, MIX23, LOC286059, OR5K1, RCAN3, DDX60, LOC148413, LOC286370, OSTM1-AS1, KHNYN, G6PD, RNF170,
ANXA10, TNIP1, ADH7, TCP11L2, CXCL6, SAV1, ANKRD22, PIK3R4, REPS1, TAF1D, HTN1, HYAL4, PRB4, CEBPZ, ATL2, P2RY6, SELP, LRRC8E, ENTPD3, TCIM, SPAG4, AP3M2, HTR7, AURKAIP1, EIF2B5

Low expression (307):
NFYC, HP1BP3, RSPH9, DNASE1L2, AVPR1B, LRRC73, AMER2, MTFR1L, STMN1, VTN, SMAD2, NDUFS5, TSPAN11, KCTD19, CAMTA1, KCNQ2, OR5P3, GFI1B, DDX3X, SVBP, SCGB1D1, PPP3CB, CABP7, CPXM2, LINC02912,
FBP2, LYZL6, CACNA1H, MT3, H4C2, GMEB1, GP9, C1orf50, GPATCH3, PPIE, ZC3H11A, NRK, DNAJC8, PDE6G, MYL3, PHF13, GPT, INSYN1, LOC100130111, PSG1, MAST1, STX12, ADAMTS18, WDR86, LCE3D,
CIB4, GSG1, KCNK9, SIGLEC5, NLRP11, SOX14, PROKR2, PHACTR4, USP21, TAF12, MGAT5, FRMPD1, RPS23, WWC2-AS2, DNAH1, JUND, TLX2, CA5BP1, TMEM222, PMVK, ARMC12, CRY2, RPA2, KCND3, FOXP3,
FOXJ3, SPATS1, GAGE1, LOC100129617, PPP1R8, MC4R, LOC574538, LINC00473, SSR2, GFRA3, CTIF, EXOSC3, BOLA3-DT, H2BC3, CCDC54, SEPTIN1, PARK7, LOC401442, DCTN1, ADRA1B, LOC100505474, PPY2P, ATF2, CMTM1, CIITA,
AIP, ELANE, CA5A, TIMM23, SHANK2-AS3, SUMO1, NXF3, MZT2A, LOC100506929, MLC1, ZIC4, UBXN11, IL17B, MYCNOS, NAALADL1, HNRNPR, NOSIP, NLGN3, ESS2, EDA2R, ACTL9, NEUROG2, CIBAR1-DT, BRME1, CFD,
LOC100505920, ANGPTL1, AMER3, ADAM6, AKR7A2, SLC25A1, CUTA, PSPN, KIF26B, DPM3, TMEM169, SAYSD1, LOC100288123, MALRD1, MYH13, PCID2, ARF1, OR3A2, SDC3, ATP9B, KLHL15, MSL3, MYO15B, ABCG8, NDUFS7,
TPSAB1, HPCAL4, ENKD1, HNRNPF, FAM78A, PPIH, CES4A, BCO2, TPGS1, ATP5MC2, CCK, CRHR2, ZPBP, LNPK, IGHE, HDAC6, IVNS1ABP, H3C8, MPC2, VPS72, NEURL1, LOC100631378, ZCCHC7, CHRNA4, GSC,
SCMH1, LOC100506504, GATA1, VIT, LPA, ACTR2, PRDM12, CDON, MT1G, ANKMY1, ARMC3, POU3F3, P2RX7, CSGALNACT2, C1QTNF7, ZNF684, ZCCHC4, UPF3A, SUN5, GPR25, CEBPE, ALPP, SGTB, ZNF597, TFDP1,
TRNAU1AP, THAP3, CUL4A, GRHPR, PTGIR, PSIP1, PCDHGC4, HS3ST6, BBIP1, CTDNEP1, CCIN, HHATL, PMF1, CDKL5, EWSAT1, IQSEC3, COX7B2, IGLV4-3, MED18, LOC100131691, ARPC5, NUDC, CLEC4G, DBH, COPE,
SERPINA6, PSKH2, YTHDF2, CASP12, LSP1, GRK4, FLJ37035, DMAC1, DNAH9, DNAJC11, TIPRL, SLC25A51, OAZ3, ENPP1, XCL1, SLC35A1, NPBWR1, TRAV17, NSD1, ZNF671, TARS3, RHBDL3, DZIP1L, ZNF24, ZNF580,
CRX, PRAC2, COL23A1, H2BW2, FOXG1, EEF1A1, DPM2, CAPS2, TSSK2, SPACA3, ALKBH5, EXTL2, PPIP5K2, LSM14A, DISP1, ATP12A, RAP1GAP2, USF2, EIF4G3, CD4, P2RX1, ERC2, ALDH9A1, ENPP6, ASIC4,
GGPS1, SPMAP1, LMO3, ZNF503, PKDREJ, NLRP9, FANCC, FGF8, PGLYRP2, TMEM50A, ACTC1, EYA3, CDH7, CCSAP, SVEP1, HDHD2, CSTF2T, RAB40A, ENHO, SNX20, MYBPC2, SNAPIN, SSPOP, H3-4, SNRPE,
NAALAD2, TCAP, DNAH17, TAF1, DISP3, GNG3, RERE
